inner ear morphogenesis
Bos taurus, Gene Ontology annotations

The process in which the anatomical structures of the inner ear are generated and organized. The inner ear is the structure in vertebrates that contains the organs of balance and hearing. It consists of soft hollow sensory structures (the membranous labyrinth) containing fluid (endolymph) surrounded by fluid (perilymph) and encased in a bony cavity (the bony labyrinth). It consists of two chambers, the sacculus and utriculus, from which arise the cochlea and semicircular canals respectively.

Identifier: GO:0042472
Parent terms: is a embryonic morphogenesis; part of ear morphogenesis; part of inner ear development
Child terms with annotated genes: auditory receptor cell morphogenesis (5); otolith morphogenesis (4); semicircular canal morphogenesis (2); vestibular receptor cell morphogenesis (1); cochlea morphogenesis (7)
Aspect: biological process
Evidence codes: IBA biological aspect of ancestor; IEA electronic annotation; ISS sequence or structural similarity

Genes annotated directly (6):
- ATP6V1B1 (ATPase H+ transporting V1 subunit B1): involved in, ISS PMID:14585495
- CHD7 (chromodomain helicase DNA binding protein 7): involved in, IBA; IEA
- MYO6 (myosin VI): involved in, IBA
- SOBP (sine oculis binding protein homolog): involved in, IBA
- TFAP2A (transcription factor AP-2 alpha): involved in, ISS
- TMIE (transmembrane inner ear): involved in, IBA

Genes annotated directly: involved in, IEA (4):
EPHB2, KCNQ1, NEUROG1, TIFAB

Further genes annotated to more specific terms (14):
- SPARC (secreted protein acidic and cysteine rich)
- PLS1 (plastin 1)
- SOD1 (superoxide dismutase 1)
- LRIG1 (leucine rich repeats and immunoglobulin like domains 1)
- SLC44A4 (solute carrier family 44 member 4)
- NECTIN1 (nectin cell adhesion molecule 1)
- TPRN (taperin)
- NECTIN3 (nectin cell adhesion molecule 3)
- OTOP1 (otopetrin 1)
- TBX2 (T-box transcription factor 2)
- HOXA1 (homeobox A1)
- MYO3B (myosin IIIB)
- WHRN (whirlin)
- LRIG3 (leucine rich repeats and immunoglobulin like domains 3)
